G-protein activation
Homo sapiens, Harmonizome dataset Reactome Pathways 2014

Link: http://www.reactome.org/PathwayBrowser/#/R-HSA-202040
Set type: pathway

Genes (28):
- GNAI2 (G protein subunit alpha i2)
- GNAT3 (G protein subunit alpha transducin 3)
- GNG10 (G protein subunit gamma 10)
- GNAT2 (G protein subunit alpha transducin 2)
- GNGT2 (G protein subunit gamma transducin 2)
- GNAI1 (G protein subunit alpha i1)
- GNG2 (G protein subunit gamma 2)
- GNB3 (G protein subunit beta 3)
- GNB5 (G protein subunit beta 5)
- GNGT1 (G protein subunit gamma transducin 1)
- GNG4 (G protein subunit gamma 4)
- PDYN (prodynorphin)
- GNG7 (G protein subunit gamma 7)
- GNG12 (G protein subunit gamma 12)
- POMC (proopiomelanocortin)
- GNG5 (G protein subunit gamma 5)
- GNG11 (G protein subunit gamma 11)
- GNAI3 (G protein subunit alpha i3)
- GNAO1 (G protein subunit alpha o1)
- GNB4 (G protein subunit beta 4)
- OPRM1 (opioid receptor mu 1)
- GNB2 (G protein subunit beta 2)
- GNG8 (G protein subunit gamma 8)
- GNAT1 (G protein subunit alpha transducin 1)
- GNAZ (G protein subunit alpha z)
- GNB1 (G protein subunit beta 1)
- GNG13 (G protein subunit gamma 13)
- GNG3 (G protein subunit gamma 3)
